Gene list: Cortical Thymus Epithelial cell:Thymus
Species: Homo sapiens
Database: Enrichr library CellMarker Augmented 2021
Set type: marker genes of a cell type
Resource: http://biocc.hrbmu.edu.cn/CellMarker/

Genes (99):
- ABHD3 (abhydrolase domain containing 3, phospholipase)
- ACSL5 (acyl-CoA synthetase long chain family member 5)
- ADGRG5 (adhesion G protein-coupled receptor G5)
- AFTPH (aftiphilin)
- ANO9 (anoctamin 9)
- ATP2A3 (ATPase sarcoplasmic/endoplasmic reticulum Ca2+ transporting 3)
- B3GNT2 (UDP-GlcNAc:betaGal beta-1,3-N-acetylglucosaminyltransferase 2)
- CARD11 (caspase recruitment domain family member 11)
- CASP8 (caspase 8)
- CCDC88C (coiled-coil and HOOK domain protein 88C)
- CD2 (CD2 molecule)
- CD247 (CD247 molecule)
- CD2AP (CD2 associated protein)
- CD3D (CD3 delta subunit of T-cell receptor complex)
- CD3E (CD3 epsilon subunit of T-cell receptor complex)
- CD5 (CD5 molecule)
- CD52 (CD52 molecule)
- CD69 (CD69 molecule)
- CD8B (CD8 subunit beta)
- CDC42SE2 (CDC42 small effector 2)
- CDR2 (cerebellar degeneration related protein 2)
- CR2 (complement C3d receptor 2)
- CRB3 (crumbs cell polarity complex component 3)
- DEF6 (DEF6 guanine nucleotide exchange factor)
- DENND1C (DENN domain containing 1C)
- DENND2D (DENN domain containing 2D)
- ELF1 (E74 like ETS transcription factor 1)
- EML4 (EMAP like 4)
- EPCAM (epithelial cell adhesion molecule)
- EPHA1 (EPH receptor A1)
- ERP27 (endoplasmic reticulum protein 27)
- F11R (F11 receptor)
- FAAH2 (fatty acid amide hydrolase 2)
- GALNT3 (polypeptide N-acetylgalactosaminyltransferase 3)
- GCH1 (GTP cyclohydrolase 1)
- GCSAM (germinal center associated signaling and motility)
- GFI1 (growth factor independent 1 transcriptional repressor)
- GPA33 (glycoprotein A33)
- GPR160 (G protein-coupled receptor 160)
- GPR174 (G protein-coupled receptor 174)
- HSH2D (hematopoietic SH2 domain containing)
- ICOS (inducible T cell costimulator)
- IGHM (immunoglobulin heavy constant mu)
- IGHV3-23 (immunoglobulin heavy variable 3-23)
- IGHV3-33 (immunoglobulin heavy variable 3-33)
- IGHV3-7 (immunoglobulin heavy variable 3-7)
- IGHV4-34 (immunoglobulin heavy variable 4-34)
- IGHV4-59 (immunoglobulin heavy variable 4-59)
- IGKV1-5 (immunoglobulin kappa variable 1-5)
- IGKV3-11 (immunoglobulin kappa variable 3-11)
- IGKV3-20 (immunoglobulin kappa variable 3-20)
- IGKV4-1 (immunoglobulin kappa variable 4-1)
- IGLV2-14 (immunoglobulin lambda variable 2-14)
- IL2RG (interleukin 2 receptor subunit gamma)
- ITGB7 (integrin subunit beta 7)
- JCHAIN (joining chain of multimeric IgA and IgM)
- KDF1 (keratinocyte differentiation factor 1)
- KIAA0040 (KIAA0040)
- KLRB1 (killer cell lectin like receptor B1)
- LCK (LCK proto-oncogene, Src family tyrosine kinase)
- LCP1 (lymphocyte cytosolic protein 1)
- LLGL2 (LLGL scribble cell polarity complex component 2)
- LY75 (lymphocyte antigen 75)
- MAPK13 (mitogen-activated protein kinase 13)
- MPZL3 (myelin protein zero like 3)
- P2RY10 (P2Y receptor family member 10)
- PCED1B (PC-esterase domain containing 1B)
- PIM2 (Pim-2 proto-oncogene, serine/threonine kinase)
- PLEKHF2 (pleckstrin homology and FYVE domain containing 2)
- PSD4 (pleckstrin and Sec7 domain containing 4)
- PTBP3 (polypyrimidine tract binding protein 3)
- PTPN6 (protein tyrosine phosphatase non-receptor type 6)
- PTPRC (protein tyrosine phosphatase receptor type C)
- RAB11FIP1 (RAB11 family interacting protein 1)
- RAB19 (RAB19, member RAS oncogene family)
- REG4 (regenerating family member 4)
- RNF43 (ring finger protein 43)
- RPS6KA1 (ribosomal protein S6 kinase A1)
- SH2D1A (SH2 domain containing 1A)
- SIRPG (signal regulatory protein gamma)
- SIT1 (signaling threshold regulating transmembrane adaptor 1)
- SKAP1 (src kinase associated phosphoprotein 1)
- SPINT1 (serine peptidase inhibitor, Kunitz type 1)
- STXBP2 (syntaxin binding protein 2)
- SUSD3 (sushi domain containing 3)
- TC2N (tandem C2 domains, nuclear)
- TES (testin LIM domain protein)
- TJP3 (tight junction protein 3)
- TMC8 (transmembrane channel like 8)
- TRAT1 (T cell receptor associated transmembrane adaptor 1)
- TRBC1 (T cell receptor beta constant 1)
- TRBC2 (T cell receptor beta constant 2)
- TRIM14 (tripartite motif containing 14)
- TTC22 (tetratricopeptide repeat domain 22)
- TXNDC11 (thioredoxin domain containing 11)
- UBASH3A (ubiquitin associated and SH3 domain containing A)
- VAMP8 (vesicle associated membrane protein 8)
- ZBED10P (zinc finger BED-type containing 10, pseudogene)
- ZNF600 (zinc finger protein 600)
